L-valine catabolic process
Caenorhabditis elegans, Gene Ontology annotations

The chemical reactions and pathways resulting in the breakdown of L-valine.

Identifier: GO:0006574
Synonyms: valine breakdown; valine catabolism; valine degradation
Parent terms: is a branched-chain amino acid catabolic process; is a proteinogenic amino acid catabolic process
Aspect: biological process
Evidence codes: IBA biological aspect of ancestor; IEA electronic annotation; IMP mutant phenotype

Genes annotated directly (5):
- Y44A6D.5 (Branched-chain-amino-acid aminotransferase): involved in, IBA
- B0250.5 (putative 3-hydroxyisobutyrate dehydrogenase, mitochondrial): involved in, IBA; IEA
- hach-1 (3-hydroxyisobutyryl-CoA hydrolase, mitochondrial): involved in, IBA; IEA
- bcat-1 (Branched-chain-amino-acid aminotransferase, cytosolic): involved in, IMP PMID:26620638; IBA
- alh-8 (putative methylmalonate-semialdehyde/malonate-semialdehyde dehydrogenase): involved in, IBA
